Beta defensins
Homo sapiens, Harmonizome dataset Reactome Pathways 2014

Link: http://www.reactome.org/PathwayBrowser/#/R-HSA-1461957
Set type: pathway

Genes (36):
DEFB116, DEFB114, DEFB118, DEFB115, DEFB134, DEFB129, DEFB127, CCR2, DEFB126, TLR2, DEFB121, DEFB112, DEFB136, DEFB132, DEFB107A, TLR1, DEFB113, CCR6, DEFB104A, DEFB119, DEFB106A, DEFB4A, DEFB124, DEFB108B, DEFB135,
DEFB125, DEFB130A, DEFB133, DEFB1, DEFB103A, DEFB117, DEFB128, DEFB105A, DEFB123, DEFB131A, DEFB110
